GO term: protein localization to membrane raft
Species: Gallus gallus
Database: Gene Ontology annotations
Description: A process in which a protein is transported to, or maintained in, a location within a membrane raft.
Identifier: GO:1903044
Synonyms: protein localisation in membrane raft; protein localisation to membrane raft; protein localization in membrane raft
Parent terms: is a protein localization to membrane
Child terms with annotated genes: protein transport into membrane raft (1)
Aspect: biological process
Evidence codes: IEA electronic annotation

Genes annotated directly (2):
- ZDHHC2 (zinc finger DHHC-type containing 2): involved in, IEA
- RFTN1 (raftlin, lipid raft linker 1): involved in, IEA
